Phenotype: normal onset of actomyosin contractile ring contraction
Species: Schizosaccharomyces pombe
Database: PomBase single-locus phenotype annotations
Description: A cellular process phenotype observed in the vegetative growth phase of the life cycle in which cgontractile ring contraction begins at the normal (i.e. indistinguishable from wild type) time relative to other cell cycle events.
Identifier: FYPO:0005906
Synonyms: normal dwell time before actomyosin contractile ring contraction; normal onset of actomyosin contractile ring contraction during vegetative growth; normal onset of contractile ring contraction; normal onset of cytokinetic contractile ring contraction; normal onset of mitotic contractile ring contraction
Parent terms: is a normal actin cytoskeleton organization

Genes whose perturbation gives this phenotype (3):
- cdc42 (Rho family GTPase Cdc42): cdc42-G12V (amino_acid_mutation, Not assayed or wild type, microscopy) PMID:26941334
- scd1 (RhoGEF Scd1): scd1delta (deletion, microscopy) PMID:26941334
- rlc1 (myosin II regulatory light chain Rlc1): rlc1-N1delta (partial_amino_acid_deletion, Not assayed or wild type, cell growth assay) PMID:19570908; rlc1+ (wild_type, Overexpression, microscopy) PMID:20110347; rlc1-DD (amino_acid_mutation, Not assayed or wild type, cell growth assay) PMID:19570908; 1 more
